Organism: Homo sapiens
Source: Enrichr library GWAS Catalog 2025
Set type: genes mapped to variants associated with a trait
Resource: https://www.ebi.ac.uk/gwas

Genes (18):
- SHBG (sex hormone binding globulin)
- FXR2 (FMR1 autosomal homolog 2)
- ATP1B2 (ATPase Na+/K+ transporting subunit beta 2)
- CRIPTO3 (cripto, EGF-CFC family member 3)
- BAIAP2L1 (BAR/IMD domain containing adaptor protein 2 like 1)
- PRMT6 (protein arginine methyltransferase 6)
- FTO (FTO alpha-ketoglutarate dependent dioxygenase)
- SAT2 (spermidine/spermine N1-acetyltransferase family member 2)
- MTERF4 (mitochondrial transcription termination factor 4)
- NR2F2 (nuclear receptor subfamily 2 group F member 2)
- JMJD1C (jumonji domain containing 1C)
- LHCGR (luteinizing hormone/choriogonadotropin receptor)
- UGT2B15 (UDP glucuronosyltransferase family 2 member B15)
- GCKR (glucokinase regulator)
- SNED1 (sushi, nidogen and EGF like domains 1)
- SLCO1B1 (solute carrier organic anion transporter family member 1B1)
- ZNF652 (zinc finger protein 652)
- ZBTB10 (zinc finger and BTB domain containing 10)

Gene set: SEX HORMONE-BINDING GLOBULIN LEVELS
